GO Biological Process Annotations 2025
Organism: Homo sapiens
Source: Harmonizome
curated annotations of genes with biological processes

PRKN (regulation of spontaneous neurotransmitter secretion)
SLC18A1, SLC18A2 (aminergic neurotransmitter loading into synaptic vesicle)
DARS1, DARS2 (aspartyl-tRNA aminoacylation; The process of coupling aspartate to aspartyl-tRNA, catalyzed by aspartyl-tRNA synthetase. In tRNA aminoacylation, the amino acid is first activated by linkage to AMP and then transferred to either the 2'- or the 3'-hydroxyl group of the 3'-adenosine residue of the tRNA. (Gene Ontology, GO_0006422))
SOAT1 (propionyl-CoA biosynthetic process)
ACHE, COLQ (acetylcholine catabolic process in synaptic cleft; The chemical reactions and pathways resulting in the breakdown of acetylcholine that occurs in the synaptic cleft during synaptic transmission. (Gene Ontology, GO_0001507))
ENPP3, LYN (regulation of mast cell proliferation; Any process that modulates the frequency, rate or extent of mast cell proliferation. (Gene Ontology, GO_0070666))
PRDM9, RAD51AP1 (positive regulation of reciprocal meiotic recombination; Any process that increases the frequency, rate or extent of recombination during meiosis. Reciprocal meiotic recombination is the cell cycle process in which double strand breaks are formed and repaired through a double Holliday junction intermediate. (Gene Ontology, GO_0010845))
NR1H4 (regulation of nitrogen cycle metabolic process; Any process that modulates the frequency, rate or extent of nitrogen cycle metabolic process. (Gene Ontology, GO_1903314))
IL12RB1, IL23R, JAK2, P4HB, STAT3, TYK2 (interleukin-23-mediated signaling pathway; A series of molecular signals initiated by the binding of interleukin-23 to a receptor on the surface of a cell, and ending with regulation of a downstream cellular process, e.g. transcription. (Gene Ontology, GO_0038155))
ARL13B, ATP1B2, CEND1, CTNNA2 (hindbrain radial glia guided cell migration; The radially directed movement of a cell along radial glial cells in the hindbrain. Radial migration refers to a directed movement from the internal ventricular area to the outer surface of the hindbrain. (Gene Ontology, GO_0021932))
TBX2 (regulation of cardiac chamber formation; Any process that modulates the frequency, rate or extent of cardiac chamber formation. (Gene Ontology, GO_1901210))
RBPJ (blood vessel endothelial cell fate commitment; The commitment of a cell to a blood vessel endothelial cell fate and its capacity to differentiate into a blood vessel endothelial cell. (Gene Ontology, GO_0060846))
CD81, DCSTAMP, OCSTAMP, SH3PXD2A, TCTA, TNFRSF11A (multinuclear osteoclast differentiation; The process in which a relatively unspecialized monocyte acquires the specialized features of a multinuclear osteoclast. An osteoclast is a specialized phagocytic cell associated with the absorption and removal of the mineralized matrix of bone tissue. (Gene Ontology, GO_0072674))
PDCL (heterotrimeric G-protein complex assembly; The aggregation, arrangement and bonding together of a set of components to form a heterotrimeric G-protein complex. (Gene Ontology, GO_1902605))
CYLD, OTULIN, SPATA2 (protein linear deubiquitination; A protein deubiquitination process in which a linear polymer of ubiquitin, formed by the amino-terminal methionine (M1) of one ubiquitin molecule and by the carboxy-terminal glycine (G76) of the next, is removed from a protein. (Gene Ontology, GO_1990108))
PDXP (pyridoxal phosphate catabolic process; The chemical reactions and pathways resulting in the breakdown of pyridoxal phosphate, pyridoxal phosphorylated at the hydroxymethyl group of C-5, the active form of vitamin B6. (Gene Ontology, GO_0032361))
CNTNAP1, SCN1B, SCN9A (action potential propagation)
SPHK2 (sphinganine-1-phosphate metabolic process; The chemical reactions and pathways involving sphinganine-1-phosphate, the phosphorylated derivative of D-erythro-2-amino-1,3-octadecanediol. (Gene Ontology, GO_0006668))
IFIH1, RIGI, TLR3, ZCCHC3 (detection of virus; The series of events in which a stimulus from a virus is received and converted into a molecular signal. (Gene Ontology, GO_0009597))
TBX3 (luteinizing hormone secretion; The regulated release of luteinizing hormone, a gonadotropic glycoprotein hormone secreted by the anterior pituitary. (Gene Ontology, GO_0032275))
PAX8, PRKD2, WT1 (metanephric S-shaped body morphogenesis; The process in which the metanephric S-shaped body is generated and organized. The metanephric S-shaped body is the successor of the metanephric comma-shaped body that contributes to the morphogenesis of a nephron in the metanephros. (Gene Ontology, GO_0072284))
FMR1, RAP1A, RAP1B (negative regulation of synaptic vesicle exocytosis; Any process that stops, prevents or reduces the frequency, rate or extent of synaptic vesicle exocytosis. (Gene Ontology, GO_2000301))
ITGB1 (reactive gliosis)
STOML2, THG1L (stress-induced mitochondrial fusion; Merging of two or more mitochondria within a cell to form a single compartment, as a result of a disturbance in cellular homeostasis. (Gene Ontology, GO_1990046))
HYAL3, ZP3 (positive regulation of acrosomal vesicle exocytosis; Any process that activates or increases the frequency, rate or extent of acrosomal vesicle exocytosis. (Gene Ontology, GO_2000368))
CYBA (smooth muscle hypertrophy; The enlargement or overgrowth of all or part of an organ due to an increase in size of its smooth muscle cells without cell division. Physiological hypertrophy is a normal process during development, and can also occur in mature structures on demand. In the uterus, smooth muscle cells undergo hypertrophy during pregnancy. (Gene Ontology, GO_0014895))
POFUT3, POFUT4, FUT6, FUT8 (N-glycan fucosylation; The process of transferring a fucosyl group to an N-glycan. An N-glycan is the carbohydrate portion of an N-glycoprotein when attached to a nitrogen from asparagine or arginine side-chains. (Gene Ontology, GO_0036071))
ABCC1, ABCC5, MGST1, SLC13A3, NHERF1 (glutathione transport; The directed movement of glutathione, the tripeptide glutamylcysteinylglycine, into, out of or within a cell, or between cells, by means of some agent such as a transporter or pore. (Gene Ontology, GO_0034635))
SULT1A2 (amine biosynthetic process; The chemical reactions and pathways resulting in the formation of any organic compound that is weakly basic in character and contains an amino or a substituted amino group. Amines are called primary, secondary, or tertiary according to whether one, two, or three carbon atoms are attached to the nitrogen atom. (Gene Ontology, GO_0009309))
PRKD2 (renal artery morphogenesis; The process in which the anatomical structure of a renal artery is generated and organized. Renal arteries supply the kidneys with blood. (Gene Ontology, GO_0061441))
